gonad development (GO:0008406)
Caenorhabditis elegans, WormEnrichr library GO Biological Process GeneRIF Predicted zscore

Set type: genes predicted for the term from their co-expression with genes already linked to it

Genes (200):
ddr-2, unc-33, baz-2, lam-1, din-1, zoo-1, ssl-1, F46H5.4, gogo-1, Y75B8A.6, K09F5.6, R03H10.2, unc-5, vab-10, ttyh-1, ajm-1, wdfy-3, B0198.3, rpm-1, R09E10.5, sax-3, crb-1, cbp-1, lam-2, F14B4.1,
chts-1, sec-16A.2, egl-30, scd-1, chd-7, dpy-21, sdn-1, hbl-1, lin-17, src-1, ldb-1, fasn-1, lrk-1, rbc-1, gap-2, fmil-1, lam-3, cdh-9, vab-1, fln-2, syd-2, F53B3.5, sup-37, sma-1, ptrn-1,
frm-5.1, nab-1, lgl-1, clec-78, cdh-1, daf-19, gck-4, gei-8, epi-1, cnt-2, frm-7, vps-50, dpy-27, magi-1, Y64G10A.7, daf-8, rig-1, attf-4, unc-53, pkn-1, hst-3.2, mrck-1, cfi-1, dex-1, egl-19,
daf-3, clc-8, ebax-1, unc-70, Y39G10AR.11, F39C12.1, sma-9, grdn-1, hlb-1, ncx-3, plx-2, F52G3.1, che-3, unc-40, nurf-1, unc-73, nlr-1, max-1, rsf-1, ddr-1, unc-34, sup-26, let-526, chd-3, miz-1,
osg-1, kpc-1, ten-1, sel-2, ceh-44, mtm-5, dpy-22, shn-1, par-1, myrf-2, hmr-1, tag-278, unc-44, ncam-1, rga-9, F07C6.4, alg-1, igcm-1, C06B8.7, dip-2, fmi-1, R04E5.8, F10G8.8, cam-1, F25F8.1,
lin-59, dep-1, lrch-1, igcm-3, cdh-4, sor-1, tub-2, jac-1, egl-46, zfh-2, efn-4, daf-1, mig-38, ptp-1, dgn-1, cdh-3, syg-1, mig-10, toe-4, set-16, tol-1, Y32H12A.8, atg-2, F47G4.4, madd-2,
F33G12.6, afd-1, cls-3, mab-20, unc-83, elks-1, syg-2, toca-1, tln-1, aat-3, unc-16, aex-3, F26F12.3, ttx-1, gei-4, ptp-3, bug-1, pqn-80, pqn-87, sax-7, W03G11.4, cst-2, sam-10, apa-2, F54C8.6,
lron-11, vav-1, pac-1, pqn-41, spc-1, rig-4, egl-27, jmjd-3.1, sdc-3, set-19, zfp-1, lrp-2, mig-15, coh-1, pat-3, plx-1, zag-1, dlg-1, ZK287.1, nsy-1, dnbp-1, dys-1, slo-1, ced-11, klc-2
